loss of left right asymmetry WBPhenotype:0001512
Caenorhabditis elegans, WormEnrichr library Phenotypes WormBase 2018

Set type: genes associated with a phenotype

Genes (10):
inx-19 lim-6 lin-59 lsy-27 nsy-4 tir-1 unc-2 unc-36 unc-43 unc-76
